Set: CAMTA1-DT
Species: Homo sapiens
Database: Enrichr library lncHUB lncRNA Co-Expression
Set type: genes whose expression correlates most with the named gene across public RNA-seq samples
Resource: https://amp.pharm.mssm.edu/lnchub/

Genes (100):
- POP5 (POP5 ribonuclease P/MRP subunit)
- MRPL28 (mitochondrial ribosomal protein L28)
- NAA38 (N-alpha-acetyltransferase 38, NatC auxiliary subunit)
- PMFBP1 (polyamine modulated factor 1 binding protein 1)
- DNLZ (DNL-type zinc finger)
- NDUFB1 (NADH:ubiquinone oxidoreductase subunit B1)
- SGF29 (SAGA complex associated factor 29)
- SPSB3 (splA/ryanodine receptor domain and SOCS box containing 3)
- FMC1 (formation of mitochondrial complex V assembly factor 1)
- BLOC1S1 (biogenesis of lysosomal organelles complex 1 subunit 1)
- SDHAF1 (succinate dehydrogenase complex assembly factor 1)
- MRPL53 (mitochondrial ribosomal protein L53)
- ATP5ME (ATP synthase membrane subunit e)
- FBXL15 (F-box and leucine rich repeat protein 15)
- CORT (cortistatin)
- WASHC1 (WASH complex subunit 1)
- TZMP1 (transition zone microprotein 1)
- ATP5IF1 (ATP synthase inhibitory factor subunit 1)
- ARIH2OS (ARIH2 opposite strand lncRNA)
- THAP3 (THAP domain containing 3)
- HINT2 (histidine triad nucleotide binding protein 2)
- TSR3 (TSR3 ribosome maturation factor)
- C19orf73 (chromosome 19 open reading frame 73)
- ANKRD13C-DT (ANKRD13C divergent transcript)
- PGP (phosphoglycolate phosphatase)
- NDUFB7 (NADH:ubiquinone oxidoreductase subunit B7)
- USE1 (unconventional SNARE in the ER 1)
- LENG1 (leukocyte receptor cluster member 1)
- PPP1R35 (protein phosphatase 1 regulatory subunit 35)
- COMMD4 (COMM domain containing 4)
- MBLAC1 (metallo-beta-lactamase domain containing 1)
- DPM3 (dolichyl-phosphate mannosyltransferase subunit 3, regulatory)
- SAC3D1 (SAC3 domain containing 1)
- DMAP1 (DNA methyltransferase 1 associated protein 1)
- ARL16 (ARF like GTPase 16)
- CAMTA1 (calmodulin binding transcription activator 1)
- B3GALT6 (beta-1,3-galactosyltransferase 6)
- ZNHIT1 (zinc finger HIT-type containing 1)
- CZIB (CXXC motif containing zinc binding protein)
- ENDOG (endonuclease G)
- TMA7 (translation machinery associated 7 homolog)
- ELOB (elongin B)
- TMEM42 (transmembrane protein 42)
- BCL7C (BAF chromatin remodeling complex subunit BCL7C)
- FDX2 (ferredoxin 2)
- MRPL52 (mitochondrial ribosomal protein L52)
- SURF2 (surfeit 2)
- MCRIP1 (MAPK regulated corepressor interacting protein 1)
- ROMO1 (reactive oxygen species modulator 1)
- ZNF580 (zinc finger protein 580)
- ZMAT5 (zinc finger matrin-type 5)
- OXLD1 (oxidoreductase like domain containing 1)
- POLR2I (RNA polymerase II subunit I)
- LIN37 (lin-37 DREAM MuvB core complex component)
- ALKBH7 (alkB homolog 7, RNA demethylase)
- PET100 (PET100 cytochrome c oxidase chaperone)
- BANF1 (barrier to autointegration nuclear assembly factor 1)
- NDUFA13 (NADH:ubiquinone oxidoreductase subunit A13)
- CCDC142 (coiled-coil domain containing 142)
- SCAND1 (SCAN domain containing 1)
- CUTA (cutA divalent cation tolerance homolog)
- WDR83 (WD repeat domain 83)
- NDUFA3 (NADH:ubiquinone oxidoreductase subunit A3)
- TCEA2 (transcription elongation factor A2)
- BACC1 (BPTF associated chromatin complex component 1)
- RFXANK (regulatory factor X associated ankyrin containing protein)
- BRICD5 (BRICHOS domain containing 5)
- GADD45GIP1 (GADD45G interacting protein 1)
- NDUFB10 (NADH:ubiquinone oxidoreductase subunit B10)
- DALRD3 (DALR anticodon binding domain containing 3)
- POLR2J (RNA polymerase II subunit J)
- CATSPERH (catsper channel auxiliary subunit eta)
- ZNF688 (zinc finger protein 688)
- PAXX (PAXX non-homologous end joining factor)
- ATP5F1D (ATP synthase F1 subunit delta)
- NDUFS8 (NADH:ubiquinone oxidoreductase core subunit S8)
- CCDC167 (coiled-coil domain containing 167)
- CNBD2 (cyclic nucleotide binding domain containing 2)
- NDUFB11 (NADH:ubiquinone oxidoreductase subunit B11)
- CCDC12 (coiled-coil domain containing 12)
- RNF25 (ring finger protein 25)
- MRPL20 (mitochondrial ribosomal protein L20)
- LAMTOR4 (late endosomal/lysosomal adaptor, MAPK and MTOR activator 4)
- NDUFA11 (NADH:ubiquinone oxidoreductase subunit A11)
- UQCC5 (ubiquinol-cytochrome c reductase complex assembly factor 5)
- PEX39 (peroxisomal biogenesis factor 39)
- C1orf50 (chromosome 1 open reading frame 50)
- ZFAND2B (zinc finger AN1-type containing 2B)
- NR2C2AP (nuclear receptor 2C2 associated protein)
- RNASEH2C (ribonuclease H2 subunit C)
- MIIP (migration and invasion inhibitory protein)
- NDUFA7 (NADH:ubiquinone oxidoreductase subunit A7)
- MYL5 (myosin light chain 5)
- CDPF1 (cysteine rich DPF motif domain containing 1)
- NDUFAF8 (NADH:ubiquinone oxidoreductase complex assembly factor 8)
- ARL6IP4 (ARF like GTPase 6 interacting protein 4)
- CLDND2 (claudin domain containing 2)
- TRIR (telomerase RNA component interacting RNase)
- ALKBH4 (alkB homolog 4, lysine demethylase)
- AURKAIP1 (aurora kinase A interacting protein 1)
